# canalicular bile acid transport

Organism: Xenopus tropicalis
Source: Gene Ontology annotations
Aspect: biological process
Evidence codes: IEA electronic annotation

Enables the transfer of bile acid from one side of a hepatocyte plasma membrane into a bile canaliculus. Bile canaliculi are the thin tubes formed by hepatocyte membranes. Bile acids are any of a group of steroid carboxylic acids occurring in bile, where they are present as the sodium salts of their amides with glycine or taurine.

Genes annotated directly (1):
- abcb11.2 (ATP binding cassette subfamily B member 11, gene 2): acts upstream of or within, IEA

Identifier: GO:0015722
Parent terms: is a bile acid and bile salt transport; is a secretion
